Gene set: Emodin
Species: Homo sapiens
Database: Harmonizome dataset CTD Gene-Chemical Interactions
Description: A member of the class of hydroxyanthraquinones that is 9,10-anthraquinone which is substituted by hydroxy groups at positions 1, 3, and 8 and by a methyl group at position 6. It is present in the roots and barks of numerous plants (particularly rhubarb and buckthorn), moulds, and lichens. It is an active ingredient of various Chinese herbs. (Chemical Entities of Biological Interest Ontology, CHEBI_42223)
Link: http://ctdbase.org/detail.go?type=chem&acc=D004642
Set type: chemical
Association: gene-chemical associations by manual literature curation
Measurement: association by literature curation

Genes (57):
ABCB1, ACTA2, AHR, AKT1, ATM, BCL2, BIRC5, CASP3, COPS5, CYP1A1, CYP1B1, ESR1, ESR2, H2AX, ICAM1, IFNA2, IL13, IL4, IL5, IL6, JAK1, JAK2, JUND, MAOB, MAP2K1,
MAP2K2, MAPK1, MAPK14, MAPK3, MCL1, MPO, MYLK, NFKBIA, NOS2, PARP1, PDGFB, PDGFRB, PECAM1, PRKCA, PTPN6, RAF1, RELA, SERPINE1, SOD1, SOD2, SRC, STAT3, TGFB1, TNF, TOP2A,
UGT1A1, UGT1A10, UGT1A7, UGT1A8, UGT1A9, UGT2B15, VEGFA
